Organism: Escherichia coli K-12
Source: Gene Ontology annotations
Aspect: biological process
Evidence codes: IBA biological aspect of ancestor; IDA direct assay; IEA electronic annotation; IMP mutant phenotype

Genes annotated directly (2):
- ndk (nucleoside diphosphate kinase): involved in, IEA
- pyrG (CTP synthetase): acts upstream of or within, IDA PMID:12383057; IMP PMID:25030911 | involved in, IEA; IBA

Further genes annotated to more specific terms (2):
- pyrH (UMP kinase)
- udk (uridine/cytidine kinase)

GO term: CTP biosynthetic process
The chemical reactions and pathways resulting in the formation of CTP, cytidine 5'-triphosphate.
Identifier: GO:0006241
Synonyms: CTP anabolism; CTP biosynthesis; CTP formation; CTP synthesis
Parent terms: is a nucleoside triphosphate biosynthetic process; is a pyrimidine ribonucleoside triphosphate biosynthetic process; is a pyrimidine ribonucleotide biosynthetic process; is a CTP metabolic process
Child terms with annotated genes: 'de novo' CTP biosynthetic process (2); CTP salvage (1)
